Relations of Homo sapiens RANBP17 in MSigDB transcription factor motif sets, through Pathway Commons

RANBP17 has its expression controlled by MAZ.